Organism: Homo sapiens
Source: Harmonizome dataset HMDB Metabolites of Enzymes
Set type: metabolite
Association: protein-metabolite associations by manual literature curation
Measurement: association by literature curation

Genes (120):
UNC13C CEL MYO9B PLCB2 RASSF5 PNLIPRP2 DGKK DGKG DGKI DAGLB AKAP13 DGKA PRKCG PRKCE STAC3 BRAF ROCK1 CDIPT RASGRP3 CDS2 PRKD2 LPL MYO9A GAL3ST1 PLCD4
RASGRP4 RAF1 MOGAT2 PRKCB PNLIP ARHGEF28 STAC PLCE1 PLCB3 PRKCQ RACGAP1 DGAT2 PLEKHM3 DGKE ARHGAP29 PLCB4 PDZD8 DGKZ CIT PLCB1 CHN2 AGK RASGRP1 SGMS2 UNC13B
MOGAT3 PLCH1 DEF8 PRKD1 ARAF DGKB UNC13A VAV2 PLCH2 SGMS1 CHN1 ARHGEF2 LIPE DGAT2L6 PLPP3 MOGAT1 ROCK2 PRKD3 PGS1 VAV1 TRPC7 TRPC6 PRKCD PRKCI PLCG2
TNS2 KSR2 PLCZ1 ARHGAP45 SNTG1 LIPF PLPP2 PITPNM1 AWAT1 PNLIPRP1 DGAT1 PNPLA2 VAV3 CDS1 PLEKHM1P1 PLPP1 PNPLA4 PNLIPRP3 PLCG1 LIPC DGKH KSR1 PRKCZ CDC42BPB PRKCA
AWAT2 CHPT1 DGKQ RASGRP2 PCYT1A PNPLA3 LIPG TRPC3 PLEKHM1 DGKD GMIP CDC42BPG CDC42BPA DAGLA PRKCH PLCD3 RASSF1 PLCD1 STAC2 RAPGEF2

Set: DG(20:5(5Z,8Z,11Z,14Z,17Z)/18:1(11Z)/0:0)
Link: http://www.hmdb.ca/metabolites/HMDB07565
